SNAI1 human tf ARCHS4 coexpression
Homo sapiens, Enrichr library ARCHS4 TFs Coexp

Set type: genes whose expression correlates most with the named gene across public RNA-seq samples
Resource: http://amp.pharm.mssm.edu/archs4

Genes (299):
METRNL, ETV3L, SSX4, SNAI1P1, BRDT, PDGFRB, MBD3L2, THAP12P8, LILRB2, SERTAD3, IL15RA, ZEB1, GRAMD1A, RP11-10D7.5, CFAP58, ITPRIP, SSX2B, AC011530.4, ITGA5, C1DP2, CCNYL1, RP11-402P6.15, TRAF1, KHDC1P1, WDR5,
IL1A, GPR132, RNF19B, PRAMEF5, RHBDD3, BANF2, HNRNPCL2, EMILIN2, SPMIP9, ZSCAN5B, STX11, ZIM3, DUXA, TNF, TNIP3, NAA11, ABTB2, RELT, RP11-432M8.17, CTD-2014N11.1, BHLHE40, SRC, IRAK2, HBEGF, RP11-603J24.7,
HNRNPCL1, KDM6B, BCL2A1, DNAJC15, SMAD7, BECN2, PTPN1, FAM20C, PRAMEF22, PTX3, RP11-470B22.1, RP11-341D18.2, FOXC2, FAM151A, THBD, TLNRD1, LEUTX, GATA6, IER5, PRAMEF8, TIMM44, EIF4A3, FOSB, NHLH2, PRAMEF25,
ZNF679, TEX19, VSIG4, PIGFP1, MAGEA2, LHX1, OR4A49P, PRAMEF17, ADM, RELB, MAFG, MTF1, UPP1, DUSP2, ALG1L15P, PRAMEF19, TNFAIP2, CDC42EP2, GPR34, CTB-25J19.1, SERPINB2, TNFSF9, ACOD1, CCNE1, SIGLEC1,
RP11-573M3.3, DPPA3P2, IL11, MAGEA12, TEX14, SAMSN1, ETV3, RGS1, PIM3, PRAMEF20, SLAMF7, KHDC3L, CDKN1A, PRAMEF6, SIAH1, ATF3, HNRNPCL4, OLR1, DUSP5, TAMALIN, PRAMEF11, CCRL2, GSX2, MFSD2A, SLC2A6,
DRAM1, PRAMEF15, NFKB1, OSM, CXCL8, ANXA5, CD300E, ABL1, PDE4A, IER3, RP11-460I13.6, DUXB, PRAMEF26, A4GALT, RP1-47A17.1, ZNF602P, DPRX, PLK3, GPR84, RP11-1217F2.22, INSIG1, MAP3K8, FAM53C, CYTH3, PRAMEF12,
ARL4D, TRIP10, POLR1G, KLF17, NFKB2, C17orf107, OLFM5P, RP11-697E2.7, ETS2, HEXIM1, SPSB1, IL10, TRIM53AP, RP5-1049N15.2, SOX15, ZNF296, RP11-561N12.2, SLC6A5, VPS35P1, ZNF280A, PRAMEF9, MMP19, HAS1, RP11-88I21.1, SOCS3,
CXCL3, SSX4B, NLRP3, FFAR3, MEDAG, BTN1A1, IL1RN, TPRX1, DSE, TNIP1, IL1B, BAG3, RAB20, ZNF723, CD83, NINJ1, PNP, ZNF735, YRDC, MSC, TPRX2, TMIGD3, CXCL2, PCDHB12, JMJD6,
SH2B3, CD86, NAMPTP1, FOSL2, BCL3, CD274, CD40, PKD1L3, PTGS2, SERTAD1, ATF4P4, ATP1B3P1, IL27, RFPL4A, HLX, ICAM1, SOD2, CLCF1, AKT1S1, PRAMEF27, GPATCH3, CEBPB, MAPKAPK2, GADD45B, CSRNP1,
SSX2, BIK, PRAMEF18, PLAUR, PDCL3, TICAM1, ZSCAN4, ARGFX, NID1, PDGFB, PRAMEF4, CTD-2528L19.3, PCDHB8, TRIM75, EHD1, ATOSB, LIPN, KCNMB3P1, FOXR1, NR4A2, OTUD1, DPPA3, RP11-12A2.1, AC005682.6, RFPL4B,
CCL3L3, ADORA2A, RYBP, MPV17L2, TNFRSF10D, EPOP, LILRB4, NECTIN2, KLF4, ATG101, CREM, MBD3L3, ATP13A3, AMPD3, SGK1, HNRNPCL3, TOR1B, ZNF479, FOLR2, TAS1R1, RPL7P54, RASL11A, MED26, KATNBL1, PRAMEF14,
TNFAIP6, MAMDC2, ZC3H12A, HTRA3, AP004290.1, MAJIN, NR4A3, OPN3, MMP14, SPHK1, NIPAL4, RP11-257K9.8, KRT40, PFKFB3, POU4F1, PPIF, FOXL1, AURKC, SNX9, TRIM60, CCNA2, KHDC1L, RP11-554D14.4, LILRB1
